# GO0019228 regulation of action potential in neuron

Organism: Mus musculus
Source: miEAA, miRWalk GO mature

microRNAs (21):
mmu-let-7b-5p mmu-miR-124-3p mmu-miR-136-5p mmu-miR-149-5p mmu-miR-15a-5p mmu-miR-17-5p mmu-miR-19b-3p mmu-miR-223-3p mmu-miR-24-3p mmu-miR-26a-5p mmu-miR-297a-5p mmu-miR-301b-3p mmu-miR-30e-5p mmu-miR-340-5p mmu-miR-34b-5p mmu-miR-425-5p mmu-miR-451a mmu-miR-541-5p mmu-miR-758-3p mmu-miR-7b-5p mmu-miR-9-5p
